Organism: Homo sapiens
Source: Orphanet rare diseases and associated genes

Associated genes (5):
- KDF1 (keratinocyte differentiation factor 1): disease-causing germline mutation(s), PMID:27838789
- EDARADD (EDAR associated via death domain): disease-causing germline mutation(s)
- TRAF6 (TNF receptor associated factor 6): disease-causing germline mutation(s)
- EDAR (ectodysplasin A receptor): disease-causing germline mutation(s)
- LRP6 (LDL receptor related protein 6): disease-causing germline mutation(s), PMID:36553593

Disease: Autosomal dominant hypohidrotic ectodermal dysplasia
Identifier: ORPHA:1810
Parent terms: is a Hypohidrotic ectodermal dysplasia
